Organism: Homo sapiens
Source: Gene Ontology annotations
Aspect: biological process
Evidence codes: IEA electronic annotation; ISS sequence or structural similarity

Genes annotated directly (1):
- LSM14B (LSM family member 14B): involved in, ISS; IEA

GO term: maternal mRNA clearance
The chemical reactions and pathways resulting in the clearance of maternal mRNA transcripts from the zygote as part of the maternal-to-zygote transition in gene expression.
Identifier: GO:0141065
Synonyms: maternal mRNA degradation; maternal transcript clearance; maternal transcript degradation
Parent terms: is a mRNA catabolic process; part of maternal-to-zygotic transition of gene expression
